# autosomal recessive pseudohypoaldosteronism type 1

Organism: Rattus norvegicus
Source: Alliance of Genome Resources disease annotations
Evidence codes: IEA electronic annotation

A pseudohypoaldosteronism characterized by enal salt wasting and high concentrations of sodium in sweat, stool, and saliva that has material basis in homozygous or compound heterozygous mutation in any one of 3 genes encoding subunits of the epithelial sodium channel (ENaC): SCNN1A, SCNN1B, or SCNN1G.

Associated genes (2):
- Scnn1b (sodium channel epithelial 1 subunit beta): implicated via orthology, IEA based on Scnn1b (Mmu)
- Scnn1g (sodium channel epithelial 1 subunit gamma): implicated via orthology, IEA based on Scnn1g (Mmu)

Identifier: DOID:0060854
Synonyms: autosomal recessive PHA 1; autosomal recessive pseudohypoaldosteronism type I; PHA1B; recessive pseudohypoaldosteronism type I
Parent terms: is a autosomal recessive disease; is a pseudohypoaldosteronism
